Organism: Caenorhabditis elegans
Source: Gene Ontology annotations
Aspect: molecular function
Evidence codes: IBA biological aspect of ancestor; IEA electronic annotation; ISS sequence or structural similarity

Genes annotated directly (1):
- dpyd-1: enables, IEA; ISS; IBA

GO term: dihydropyrimidine dehydrogenase (NADP+) activity
Catalysis of the reaction: 5,6-dihydrouracil + NADP+ = uracil + NADPH + H+.
Identifier: GO:0017113
Synonyms: dihydropyrimidine dehydrogenase activity
Parent terms: is a oxidoreductase activity, acting on the CH-CH group of donors, NAD or NADP as acceptor
